microRNA set: GO0007601 visual perception
Species: Mus musculus
Database: miEAA, miRWalk GO mature

microRNAs (23):
- mmu-miR-708-5p
- mmu-miR-340-5p
- mmu-miR-29a-3p
- mmu-miR-223-3p
- mmu-miR-17-5p
- mmu-miR-301b-3p
- mmu-miR-26a-5p
- mmu-miR-181a-5p
- mmu-miR-1a-3p
- mmu-miR-324-3p
- mmu-let-7b-5p
- mmu-miR-19b-3p
- mmu-miR-15a-5p
- mmu-miR-34b-5p
- mmu-miR-758-3p
- mmu-miR-362-5p
- mmu-miR-297a-5p
- mmu-miR-7b-5p
- mmu-miR-149-5p
- mmu-miR-124-3p
- mmu-miR-425-5p
- mmu-miR-9-5p
- mmu-miR-29b-3p
